Organism: Homo sapiens
Source: Harmonizome
Protein domains predicted for gene products based on sequence similarity to known domain signatures

VCL (Vinculin)
FUT8 (Glycosyltransferase family 23 (GT23) domain)
HTT (Huntingtin family)
IL12B (Interleukin-12 beta)
VPS37A, VPS37B, VPS37C, VPS37D (Modifier of rudimentary, Modr)
BBLN (Uncharacterised protein family UPF0184)
EIF3C, EIF3CL (Eukaryotic translation initiation factor 3 subunit C)
GKAP1 (G kinase-anchoring protein 1)
HMGA1, HMGA2, KMT2C, PATZ1 (HMG-I/HMG-Y, DNA-binding, conserved site)
MED1 (Mediator complex, subunit Med1, metazoa/fungi)
HAO1, HAO2 (FMN-dependent dehydrogenase)
ERCC1 (DNA repair protein rad10)
TSEN54 (tRNA-splicing endonuclease, subunit Sen54, N-terminal)
ERP29 (ERp29, N-terminal)
PTH1R (GPCR, family 2, parathyroid hormone receptor)
DDX11, ERCC2, RTEL1 (Helicase-like, DEXD box c2 type)
POLR1B (RNA polymerase I, Rpa2 specific)
LSS (Squalene cyclase)
ABCA5 (ATP-binding cassette subfamily A member 5)
AIFM1 (Mitochondrial apoptosis-inducing factor, C-terminal domain)
CORIN (Atrial natriuretic peptide-converting enzyme corin)
MAN2A1, MAN2A2, MAN2B1, MAN2B2, MAN2C1 (Glycoside hydrolase family 38, N-terminal domain)
GRPEL1, GRPEL2 (GrpE nucleotide exchange factor, head)
UQCRH (Ubiquinol-cytochrome C reductase hinge domain)
MGAT3 (Glycosyl transferase, family 17)
UTS2, UTS2B (Urotensin II)
CDHR2 (Cadherin-related family member 2)
HAS2 (Hyaluronan synthase 2)
PPP1R21 (Uncharacterised domain KLRAQ/TTKRSYEDQ, C-terminal)
PRPF18, PRPF4 (Pre-mRNA processing factor 4 (PRP4)-like)

Collection: InterPro Predicted Protein Domain Annotations
